Organism: Homo sapiens
Source: GeneSigDB
Tissue: Breast
Study organism: Human
Platform: affy_U133A
Source paper: PMID 17850661, TableS41

Genes (77):
- TPSAB1 (tryptase alpha/beta 1)
- PLSCR4 (phospholipid scramblase 4)
- LRIG1 (leucine rich repeats and immunoglobulin like domains 1)
- DST (dystonin)
- SYT1 (synaptotagmin 1)
- CDC42EP3 (CDC42 effector protein 3)
- NAT1 (N-acetyltransferase 1)
- SEPTIN10 (septin 10)
- STEAP1 (STEAP family member 1)
- CRAT (carnitine O-acetyltransferase)
- MSMB (microseminoprotein beta)
- MAPT (microtubule associated protein tau)
- SERPINA1 (serpin family A member 1)
- PSD3 (pleckstrin and Sec7 domain containing 3)
- ACTG2 (actin gamma 2, smooth muscle)
- TMEM47 (transmembrane protein 47)
- GGT1 (gamma-glutamyltransferase 1)
- GATM (glycine amidinotransferase)
- ASAH1 (N-acylsphingosine amidohydrolase 1)
- BCL6 (BCL6 transcription repressor)
- SERPINA6 (serpin family A member 6)
- ENTREP1 (endosomal transmembrane epsin interactor 1)
- PCSK1N (proprotein convertase subtilisin/kexin type 1 inhibitor)
- ACADM (acyl-CoA dehydrogenase medium chain)
- CD302 (CD302 molecule)
- FCGBP (Fc gamma binding protein)
- GRB14 (growth factor receptor bound protein 14)
- COL14A1 (collagen type XIV alpha 1 chain)
- TRPS1 (transcriptional repressor GATA binding 1)
- ADCY1 (adenylate cyclase 1)
- GSTM3 (glutathione S-transferase mu 3)
- MAOB (monoamine oxidase B)
- GPRC5A (G protein-coupled receptor class C group 5 member A)
- CXCL2 (C-X-C motif chemokine ligand 2)
- OASL (2'-5'-oligoadenylate synthetase like)
- TSPAN8 (tetraspanin 8)
- GGTLC1 (gamma-glutamyltransferase light chain 1)
- KCNK1 (potassium two pore domain channel subfamily K member 1)
- SPART (spartin)
- CD44 (CD44 molecule (IN blood group))
- TREM2 (triggering receptor expressed on myeloid cells 2)
- MYH11 (myosin heavy chain 11)
- PDCD4 (programmed cell death 4)
- ALDH1A1 (aldehyde dehydrogenase 1 family member A1)
- PIP (prolactin induced protein)
- CLSTN2 (calsyntenin 2)
- SCGB1D2 (secretoglobin family 1D member 2)
- TDO2 (tryptophan 2,3-dioxygenase)
- ZBTB18 (zinc finger and BTB domain containing 18)
- CLDN3 (claudin 3)
- CTSD (cathepsin D)
- LAD1 (ladinin 1)
- KCNMA1 (potassium calcium-activated channel subfamily M alpha 1)
- TGFBR3 (transforming growth factor beta receptor 3)
- MATN2 (matrilin 2)
- PTPRT (protein tyrosine phosphatase receptor type T)
- H2AC25 (H2A clustered histone 25)
- CHPT1 (choline phosphotransferase 1)
- LITAF (lipopolysaccharide induced TNF factor)
- KIF13B (kinesin family member 13B)
- C4B (complement C4B (Chido/Rodgers blood group))
- NLRP2 (NLR family pyrin domain containing 2)
- PGR (progesterone receptor)
- RTN1 (reticulon 1)
- CXCL14 (C-X-C motif chemokine ligand 14)
- SCGB2A2 (secretoglobin family 2A member 2)
- EPHB3 (EPH receptor B3)
- EGR3 (early growth response 3)
- OSBPL8 (oxysterol binding protein like 8)
- SCUBE2 (signal peptide, CUB domain and EGF like domain containing 2)
- DHCR7 (7-dehydrocholesterol reductase)
- ISG20 (interferon stimulated exonuclease gene 20)
- GINS2 (GINS complex subunit 2)
- PBX3 (PBX homeobox 3)
- ATP2A3 (ATPase sarcoplasmic/endoplasmic reticulum Ca2+ transporting 3)
- GSTM1 (glutathione S-transferase mu 1)
- CBFA2T3 (CBFA2/RUNX1 partner transcriptional co-repressor 3)

Signature: Breast_Yau07_103genes
SuppTable4. PAM-derived PR signature selected on the bases of minimizing individual cross-validation errors for both PR-negative and PR-positive groups The 'neg score' and the 'pos score' for each probe denotes its contribution to the classification of the PR status of a particular tumor.
